Organism: Homo sapiens
Source: ChEA3 tissue library, urinary
Content: genes co-expressed with the factor in samples of this tissue

Co-expressed genes (300):
CYP2C18, RP11-400G3.5, PADI1, RP11-390P2.2, DUOXA1, MTND4P19, TNNI2, AMMECR1LP1, RP11-1223D19.6, RP11-338N12.1, SACK1B, VSIG10L, TMEM154, CAPNS1P1, SYT8, MTND4P20, OR5P3, RP11-494M8.1, SERPINB3, PLXNB3, FABP5P7, ADH7, CD200R1L, SERPINB12, ZDHHC13,
RPL17P25, FABP5, AQP3, OR5P1P, TMPRSS11A, EHF, SPINK5, RP11-332O19.2, DUOX1, SERPINB13, HPGD, SLURP1, AC005336.4, CERS3, RP11-1223D19.5, GBP6, OR5P2, SPIN2A, KLK12, KRT6C, RP11-354B3.1, SPRR2A, COX5BP2, RP1-20N18.10, SDR9C7,
TMPRSS11D, MFSD1P1, TBC1D3E, ARHGAP40, RP11-599B13.9, FHDC1, ABCA6, ZNF750, RP11-488L18.4, DSC2, FCHSD1, CYP19A1, CTD-2062A1.2, RP11-32A1.2, ADAD1P2, PDE10A, TMPRSS11B, TMPRSS11F, RP11-758M4.3, STAG3, SPRR1B, SLC6A10P, SCEL, PLB1, CSTA,
RP11-162G10.1, RP11-22C11.1, BNIP3P39, OR5P4P, SPRR3, POF1B, SERINC5, RP11-380I10.2, CDC42EP3P1, RP1-95L4.2, ANKRD20A11P, RP1-7G5.5, RP11-856M7.8, MEAK7, GRHL1, PLD1, CAST, MUC21, NPEPPS, H3C11, KRT6B, LYPD2, AC005794.1, HR, NDUFS5P1,
MCTP2, ZNF33BP1, QSOX1, DSG1, TMPRSS11E, KPRP, ANO9, DPPA2P1, DSG3, LDAF1, ARHGAP32, NDUFA5P9, KLK13, KB-1562D12.3, SDR42E1, ZMYND8, CRNN, MPP7, RPS23P10, IL36A, RP11-8L18.3, UGT1A13P, ATP8B1, ZBTB7C, ZNF586,
KRT78, MTRF1LP2, ZDHHC7, GABRE, KLK11, KRT4, MYOF, RP11-385D13.1, SH3TC2, RP1-81D8.4, LY6D, FOXE1, RIPK3, ZNF75BP, SEL1L3, MARCKSL1P1, SPOCD1, LRATD1, CUL9, TMEM79, DDX18P5, CNFN, RP11-474D14.2, MALL, KLF3,
RPTN, AL590762.10, SPAG17, AHNAK, S100A7, FLG2, GJB6, RPS12P26, COX6CP18, HS3ST5, PTGFRN, SPINK7, RP11-575N15.1, KRT10, GNPTAB, CRYBG1, KRT1, PCSK9, PLEKHN1, TGM3, LOC100421166, SPINK6, HAS3, SLC14A1, ZNF442,
LORICRIN, PTK6, RP11-64C12.7, FSBP, SERPINB11, KRTDAP, NT5C2, MAP1LC3BP1, UBA6, ATF7IP2, AC011513.3, MFSD6, CLDN17, ATP6V0E1P1, A2ML1, ESYT3, IKZF2, LCE2B, FAT2, BRWD1P3, AC005741.2, ADRB2, RP11-56B16.1, MAST4, FAM156A,
RARG, OTOP3, AP000350.6, TRIM29, ALOX12B, CRIPTOP5, LCE2A, RAPGEFL1, CTAGE6, LCE3C, BMP3, SHOC1, RPL31P53, DUX4L7, RP11-19G24.2, SYTL1, BPIFC, LCE1E, ELOVL6, FHIP1A, AADACL2, TUBBP9, PCED1CP, TPI1P3, EHBP1L1,
KPLCE, RP11-255H23.2, KRT2, VSNL1, ANKRD20A5P, DSP, PRKY, R3HCC1L, PKP1, ADGRF4, RP11-307I2.1, RP11-927P21.5, LRRC1, AC010677.5, NCCRP1, NIPAL2, CRCT1, TRPV3, EEA1, RP5-874C20.6, LPA, TMPRSS4, XGY1, SH3PXD2A, PPP1R3G,
RP11-46I1.2, NOTCH1, TPCN1, TGM1, C10orf55, SMCP, C1orf116, RP11-325L12.5, RP13-104F24.1, LAD1, ATP2B4, GJB7, RP11-731D1.3, TP63, SUMO2P8, KRT15, CTNND1, ZNF823, LCE3E, SACK1F, RPS2P25, SPRR2G, BTBD16, SEMA4B, LNPEP,
LCE2C, DSC3, KRT16P2, WFDC5, RP11-530N7.2, RP11-341A22.1, KATNBL1, CH17-258A22.4, KRT13, CAPNS2, SPRR2D, LRRN4, DUX4L50, CH17-64J14.4, RP1-154J13.3, RP11-61L23.2, SLC25A5P4, LCE6A, RP11-73M18.11, PGM2, CLCN3, RAB27B, ENTPD3, RP11-420A21.1, RP11-220I1.4

Transcription factor: ZSCAN31 (zinc finger and SCAN domain containing 31)
